atrioventricular block
Xenopus laevis, Alliance of Genome Resources disease annotations

A heart conduction disease that is characterized by the impairment of the conduction between the atria and ventricles of the heart.

Identifier: DOID:0050820
Synonyms: Atrioventricular Blocks; Atrioventricular Conduction Block; Atrioventricular Conduction Blocks; AV block; AV blocks
Parent terms: is a heart conduction disease; is a Heart Block
Child terms with annotated genes: atrial heart septal defect 7 (2)
Evidence codes: IEA electronic annotation

Associated genes (4):
- lmna.L (lamin A/C L homeolog): implicated via orthology, IEA based on LMNA (Hsa)
- lmna.S (lamin A/C S homeolog): implicated via orthology, IEA based on LMNA (Hsa)
- nkx2-5.L (NK2 homeobox 5 L homeolog): implicated via orthology, IEA based on NKX2-5 (Hsa)
- nkx2-5.S (NK2 homeobox 5 S homeolog): implicated via orthology, IEA based on NKX2-5 (Hsa)
